Organism: Homo sapiens
Source: Harmonizome dataset HPO Gene-Disease Associations
Set type: phenotype
Association: gene-phenotype associations by mapping disease genes to disease phenotypes
Measurement: association by data aggregation

Genes (57):
- FKBP14 (FKBP prolyl isomerase 14)
- SEMA3E (semaphorin 3E)
- PGM1 (phosphoglucomutase 1)
- TBCE (tubulin folding cofactor E)
- B4GALT7 (beta-1,4-galactosyltransferase 7)
- SULF1 (sulfatase 1)
- RAD51C (RAD51 paralog C)
- TGFBR1 (transforming growth factor beta receptor 1)
- TCOF1 (treacle ribosome biogenesis factor 1)
- HYAL1 (hyaluronidase 1)
- FGFR2 (fibroblast growth factor receptor 2)
- FANCL (FA complementation group L)
- FTO (FTO alpha-ketoglutarate dependent dioxygenase)
- EDN1 (endothelin 1)
- SF3B4 (splicing factor 3b subunit 4)
- FANCE (FA complementation group E)
- FANCM (FA complementation group M)
- TP63 (tumor protein p63)
- ALG3 (ALG3 alpha-1,3- mannosyltransferase)
- BMP4 (bone morphogenetic protein 4)
- FANCA (FA complementation group A)
- TGFBR2 (transforming growth factor beta receptor 2)
- KCNK9 (potassium two pore domain channel subfamily K member 9)
- RAI1 (retinoic acid induced 1)
- FANCB (FA complementation group B)
- FANCC (FA complementation group C)
- SLX4 (SLX4 structure-specific endonuclease subunit)
- SLC39A13 (solute carrier family 39 member 13)
- FANCI (FA complementation group I)
- COL11A1 (collagen type XI alpha 1 chain)
- SLC25A19 (solute carrier family 25 member 19)
- SRCAP (Snf2 related CREBBP activator protein)
- SMS (spermine synthase)
- SEC23A (SEC23 homolog A, COPII component)
- SKIC3 (SKI3 subunit of superkiller complex)
- DDX59 (DEAD-box helicase 59)
- BRCA2 (BRCA2 DNA repair associated)
- FANCD2 (FA complementation group D2)
- SLCO5A1 (solute carrier organic anion transporter family member 5A1)
- ERCC4 (ERCC excision repair 4, endonuclease catalytic subunit)
- TBX22 (T-box transcription factor 22)
- TBX1 (T-box transcription factor 1)
- BRIP1 (BRCA1 interacting DNA helicase 1)
- RECQL4 (RecQ like helicase 4)
- BCOR (BCL6 corepressor)
- FANCF (FA complementation group F)
- IRF6 (interferon regulatory factor 6)
- PALB2 (partner and localizer of BRCA2)
- FANCG (FA complementation group G)
- ROR2 (ROR family WNT receptor 2)
- PIEZO2 (piezo type mechanosensitive ion channel component 2)
- SIX3 (SIX homeobox 3)
- CHD7 (chromodomain helicase DNA binding protein 7)
- EIF4A3 (eukaryotic translation initiation factor 4A3)
- TGFB3 (transforming growth factor beta 3)
- AMER1 (APC membrane recruitment protein 1)
- EYA1 (EYA transcriptional coactivator and phosphatase 1)

Gene set: abnormality of the soft palate
An abnormality of the soft palate. (Human Phenotype Ontology, HP_0100736)
Link: http://compbio.charite.de/hpoweb/showterm?id=HP:0100736
